Transcription factor: POU5F1B (POU class 5 homeobox 1B)
Species: Homo sapiens
Database: ChEA3 tissue library, adipose
Content: genes co-expressed with the factor in samples of this tissue

Co-expressed genes (300):
SPATA21, NWD1, LIN28A, CCDC38, PATE4, GPR82, FBXO40, GLB1L3, KRT26, TMEM236, RP11-648O15.1, PLA2G2C, ALOX12P2, PCDHA9, CYB5R5, ZNF713, GYG2P1, CEACAM8, RP11-44D5.1, ZNF114, CCDC30, AC010287.1, TNFRSF9, ZIK1P1, CCL28,
IDO2, MAGEB10, AKR1B15, KCNJ14, ALG11, PDE6A, ADGRD2, CTB-134H23.3, ZNF347, LINC02898, MTCO3P39, RP11-289A15.1, SH2D6, NCMAP, CEACAM22P, IYD, ATP10B, KCNA7, RP11-428G5.7, LRRTM4, NPY6RP, PATE2, TSEN2, OR7E128P, LDHAL6CP,
ADGRF1, ATP1B4, SNTN, SPIB, ACBD7, KYNU, STK33, NOPCHAP1, CCDC148, MTND4P16, UNC80, TBC1D32, AL023806.1, CTCFL, OR52H1, SLC35E3, CFAP299, UGT1A1, RPAP2, DMBT1L1, SPIRE2, UPB1, SLC27A5, FAM227A, PGM5P2,
CCDC122, RP11-2I17.1, BNIP3P4, CCDC125, KIF6, GABPB2, CLLU1, ARSG, CFAP74, PEX26, FRK, CFAP251, GSG1, ZNF660, AP005901.1, RP4-701O16.5, OLA1P3, INTU, CASP16P, MTCYBP11, RP11-10O17.1, MTRFR, AMD1P4, TCF23, CDC20B,
HTRA4, ZC3H11D, SEC14L6, FAM228B, CYP3A5, RASEF, OR11A1, GALR1, RNFT2, RP11-74D7.1, CIMIP5, RP11-455G16.1, GADL1, ZKSCAN3, HTN1, MYORG, SLC6A20, CYP3A43, MCF2L2, LRRC57, C12orf76, LRRC74B, RP11-474L11.5, IZUMO2, ZNF665,
NEDD4, FIRRM, HTN3, SFT2D2, ZNF670-ZNF695, ASB3, CDH8, AGBL1, ZNF519, HELB, FLACC1, OR7E94P, WDPCP, RP11-203I2.2, MPV17L, FAM241A, C4BPB, RP11-169L17.3, SPINK9, ZNF439, BCL2L14, NIBAN3, DOCK8-AS1, PPP5D1P, DNAH7,
EFCAB12, HYKK, LPAL2, PARP15, WTIP, RP1-76C18.1, PRB1, PRDM7, RP11-231P20.2, CFAP97D1, RNGTTP1, NPAP1, ZNF470, DENND2C, ACSM2B, CNKSR3, FSIP2, GABRB3, OPHN1, KIAA2012, RP11-635N19.2, CTD-2593A12.3, FBXL18, MIPOL1, MTND4P23,
CA5A, ZNF90P1, ANKRD36BP2, ZNF835, RP4-635A23.3, ENPP6, ZNF774, ACSM2A, ACKR2, MYLK3, LRRC37A9P, REL, KPNA5, CYB5R4, FTO, POU6F2, RP11-124L9.2, ATXN3, TMEM78, ZNF431, ACOXL, CTC-539A10.7, INO80C, AGO3, ASB18,
DDX3P2, ZFP42, NOS1, SSXP10, LRRC37A5P, CTD-2311M21.2, CYP4F8, BCAS4, MBD5, ATP9B, STMND1, C4orf36, CEACAMP2, CGA, MTND5P2, MSANTD1, TAF8, COQ10BP2, ZNF585B, RP11-415D17.1, CYP2B6, DPY19L2P2, ZNF554, MOBP, RP5-1000K24.2,
RP11-311B14.1, C12orf60, PIRT, C2orf81, IL23R, KIAA1328, SLC13A5, HAMP, TCAF2, AC016712.1, ACSBG1, PDE4C, LYPD5, IGHVII-20-3, ENPP7P8, SHISA9, RP11-58O3.1, RP11-22B10.3, MAS1, TEX9, REDIC1, VPS13B, FAM47E, AC073333.1, ST8SIA5,
CMSS1, BNIP3P37, AC012513.4, EYS, RP11-95J11.1, BSND, PRR19, RP11-153M7.3, SULT1B1, CHP2, PSPN, TAS2R39, WHAMMP3, CYP4A22, USF1P1, RP11-624J6.2, ODF2L, FBXL20, ARHGEF9, TMEM212, SLFN12L, RBM17P2, RNF222, CATSPERG, MTCO1P29,
ZNF814, ZNF556, GLRA3, SPDYE16, RP11-188C12.2, RPL23AP40, MAB21L3, SLC36A3, ZNF782, CRX, ADAMTSL3, NOS2P3, KCNJ6, SMAD2, WDR72, GLRA1, RDH16, RP11-329J18.4, TERB1, SPHAR, SH2D3A, TMEM45A, CSMD3, DNAJB7, RP11-539G18.1
